# congenital disorder of glycosylation type I

Organism: Xenopus tropicalis
Source: Alliance of Genome Resources disease annotations
Evidence codes: IEA electronic annotation

A congenital disorder of glycosylation characterized by under-glycosylated serum glycoproteins.

Associated genes (16):
- alg1 (ALG1, chitobiosyldiphosphodolichol beta-mannosyltransferase): implicated via orthology, IEA based on ALG1 (Sce)
- alg12 (ALG12, alpha-1,6-mannosyltransferase): implicated via orthology, IEA based on ALG12 (Sce)
- alg5 (ALG5, dolichyl-phosphate beta-glucosyltransferase): implicated via orthology, IEA based on ALG5 (Sce)
- alg6 (ALG6, alpha-1,3-glucosyltransferase): implicated via orthology, IEA based on ALG6 (Sce)
- alg8 (ALG8, alpha-1,3-glucosyltransferase): implicated via orthology, IEA based on ALG8 (Sce)
- alg9 (ALG9, alpha-1,2-mannosyltransferase): implicated via orthology, IEA based on ALG9 (Sce)
- dhrsx (dehydrogenase/reductase (SDR family) X-linked): implicated via orthology, IEA based on DHRSX (Hsa)
- dolk (dolichol kinase): implicated via orthology, IEA based on SEC59 (Sce)
- dpm1 (dolichyl-phosphate mannosyltransferase polypeptide 1, catalytic subunit): implicated via orthology, IEA based on dpm1 (Dre)
- dpm3 (dolichyl-phosphate mannosyltransferase polypeptide 3): implicated via orthology, IEA based on DPM3 (Hsa)
- man2b2 (mannosidase, alpha, class 2B, member 2): implicated via orthology, IEA based on MAN2B2 (Hsa)
- mpi (mannose phosphate isomerase): implicated via orthology, IEA based on Mpi (Mmu), mpi (Dre)
- pmm1 (phosphomannomutase 1): implicated via orthology, IEA based on Pmm2 (Dme)
- pmm2 (phosphomannomutase 2): implicated via orthology, IEA based on Pmm2 (Dme), Pmm2 (Mmu), pmm2 (Dre)
- rft1 (RFT1 homolog): implicated via orthology, IEA based on RFT1 (Sce)
- srd5a3 (steroid 5 alpha-reductase 3): implicated via orthology, IEA based on DFG10 (Sce)

Further genes annotated to more specific terms (17):
- igfals (insulin like growth factor binding protein acid labile subunit)
- mpdu1 (mannose-P-dolichol utilization defect 1)
- alg11 (ALG11, alpha-1,2-mannosyltransferase)
- alg13l (ALG13, UDP-N-acetylglucosaminyltransferase subunit-like)
- ssr4 (signal sequence receptor, delta)
- dpagt1 (dolichyl-phosphate (UDP-N-acetylglucosamine) N-acetylglucosaminephosphotransferase 1 (GlcNAc-1-P transferase))
- dpm2 (dolichyl-phosphate mannosyltransferase polypeptide 2, regulatory subunit)
- stt3a (STT3A, subunit of the oligosaccharyltransferase complex (catalytic))
- pgm5 (phosphoglucomutase 5)
- alg2 (ALG2, alpha-1,3/1,6-mannosyltransferase)
- igf2 (insulin like growth factor 2)
- igf1 (insulin like growth factor 1)
- magt1 (magnesium transporter 1)
- stt3b (STT3B, catalytic subunit of the oligosaccharyltransferase complex)
- nus1 (NUS1, dehydrodolichyl diphosphate synthase subunit)
- ddost (dolichyl-diphosphooligosaccharide--protein glycosyltransferase subunit (non-catalytic))
- alg3 (ALG3, alpha-1,3- mannosyltransferase)

Identifier: DOID:0050570
Synonyms: congenital disorder of glycosylation type 1
Parent terms: is a congenital disorder of glycosylation
Child terms with annotated genes: developmental and epileptic encephalopathy 36 (1); congenital disorder of glycosylation Ia (5); congenital disorder of glycosylation Iaa (1); congenital disorder of glycosylation Ib (1); congenital disorder of glycosylation Ic (1); congenital disorder of glycosylation Id (1); congenital disorder of glycosylation Ie (1); congenital disorder of glycosylation If (1); congenital disorder of glycosylation Ig (1); congenital disorder of glycosylation Ih (1); congenital disorder of glycosylation Ii (1); congenital disorder of glycosylation Ij (1); congenital disorder of glycosylation Ik (1); congenital disorder of glycosylation Il (1); congenital disorder of glycosylation Im (1); congenital disorder of glycosylation In (1); congenital disorder of glycosylation Ip (1); congenital disorder of glycosylation Iq (1); congenital disorder of glycosylation Ir (1); congenital disorder of glycosylation It (1); congenital disorder of glycosylation Iu (1); congenital disorder of glycosylation Iw (2); congenital disorder of glycosylation Ix (1); congenital disorder of glycosylation Iy (1); congenital disorder of glycosylation Icc (1)
